19699293-TableS1
Homo sapiens, Harmonizome dataset GeneSigDB Published Gene Signatures

Study: PMID:19699293
Link: http://genesigdb.org/genesigdb/signaturedetail.jsp?signatureId=19699293-TableS1
Set type: PubMedID
Association: gene-PubMedID associations by PubMedID of publication reporting gene signature
Measurement: association by data aggregation

Genes (24):
- ANKIB1 (ankyrin repeat and IBR domain containing 1)
- YIPF6 (Yip1 domain family member 6)
- HDAC5 (histone deacetylase 5)
- CASP5 (caspase 5)
- FSCN3 (fascin actin-bundling protein 3)
- BOD1L1 (biorientation of chromosomes in cell division 1 like 1)
- SEL1L (SEL1L adaptor subunit of SYVN1 ubiquitin ligase)
- EGLN2 (egl-9 family hypoxia inducible factor 2)
- HYPK (huntingtin interacting protein K)
- HDAC4 (histone deacetylase 4)
- CALM2 (calmodulin 2)
- ARF1 (ARF GTPase 1)
- IKBKG (inhibitor of nuclear factor kappa B kinase regulatory subunit gamma)
- INIP (INTS3 and NABP interacting protein)
- DNAH1 (dynein axonemal heavy chain 1)
- CLTB (clathrin light chain B)
- MXRA7 (matrix remodeling associated 7)
- SRSF2 (serine and arginine rich splicing factor 2)
- PGK1 (phosphoglycerate kinase 1)
- CERT1 (ceramide transporter 1)
- EEA1 (early endosome antigen 1)
- RBBP4 (RB binding protein 4, chromatin remodeling factor)
- RER1 (retention in endoplasmic reticulum sorting receptor 1)
- LGALS9 (galectin 9)
